Organism: Homo sapiens
Source: miEAA, GO Annotations indirect mature

microRNAs (51):
- hsa-miR-106a-5p
- hsa-miR-106b-5p
- hsa-miR-1234-3p
- hsa-miR-125a-3p
- hsa-miR-150-5p
- hsa-miR-17-5p
- hsa-miR-186-3p
- hsa-miR-18a-3p
- hsa-miR-1913
- hsa-miR-20a-5p
- hsa-miR-20b-5p
- hsa-miR-302a-3p
- hsa-miR-302b-3p
- hsa-miR-302c-3p
- hsa-miR-302d-3p
- hsa-miR-302e
- hsa-miR-324-3p
- hsa-miR-335-5p
- hsa-miR-372-3p
- hsa-miR-373-3p
- hsa-miR-3934-5p
- hsa-miR-409-5p
- hsa-miR-4252
- hsa-miR-449b-3p
- hsa-miR-4691-3p
- hsa-miR-4707-3p
- hsa-miR-4731-5p
- hsa-miR-4793-3p
- hsa-miR-508-5p
- hsa-miR-5089-5p
- hsa-miR-512-3p
- hsa-miR-5186
- hsa-miR-519d-3p
- hsa-miR-520a-3p
- hsa-miR-520b-3p
- hsa-miR-520c-3p
- hsa-miR-520d-3p
- hsa-miR-520e-3p
- hsa-miR-520g-3p
- hsa-miR-520h
- hsa-miR-526b-3p
- hsa-miR-5589-5p
- hsa-miR-619-5p
- hsa-miR-6506-5p
- hsa-miR-6778-3p
- hsa-miR-7107-5p
- hsa-miR-764
- hsa-miR-7703
- hsa-miR-92a-3p
- hsa-miR-92b-3p
- hsa-miR-93-5p

microRNA set: regulation of phosphatidylcholine metabolic process (GO:0150172)
